Organism: Caenorhabditis elegans
Source: Alliance of Genome Resources curated wild-type expression

Genes expressed here (4):
- egl-18 (Putative transcription factor egl-18): (Nematoda Life Stage, in situ reporter) PMID:11532911
- elt-6 (Transcription factor elt-6): (Nematoda Life Stage, in situ reporter) PMID:11532911
- hlh-2 (Helix-loop-helix protein hlh-2): (Nematoda Life Stage, immunohistochemistry) PMID:9187144
- med-1 (GATA-type domain-containing protein): (Nematoda Life Stage, in situ reporter) PMID:11463373

Structure: MSpppa
embryonic cell
Identifier: WBbt:0006479
Parent terms: is a embryonic cell
